GO term: tRNA splicing, via endonucleolytic cleavage and ligation
Species: Danio rerio
Database: Gene Ontology annotations
Description: Splicing of tRNA substrates via recognition of the folded RNA structure that brings the 5' and 3' splice sites into proximity and cleavage of the RNA at both the 3' and 5' splice sites by an endonucleolytic mechanism, followed by ligation of the exons.
Identifier: GO:0006388
Parent terms: is a RNA splicing, via endonucleolytic cleavage and ligation; is a tRNA processing
Child terms with annotated genes: tRNA-type intron splice site recognition and cleavage (1)
Aspect: biological process
Evidence codes: IBA biological aspect of ancestor; IEA electronic annotation; ISS sequence or structural similarity

Genes annotated directly (8):
- clp1 (cleavage factor polyribonucleotide kinase subunit 1): involved in, ISS; IBA; IEA
- rtraf (RNA transcription, translation and transport factor): involved in, ISS; IBA
- tsen15 (TSEN15 tRNA splicing endonuclease subunit): involved in, IEA
- tslig1 (tRNA splicing ligase complex subunit 1): involved in, ISS; IBA
- tsen34 (TSEN34 tRNA splicing endonuclease subunit): involved in, IEA
- trpt1 (tRNA phosphotransferase 1): involved in, IBA
- rtcb (RNA 2',3'-cyclic phosphate and 5'-OH ligase): involved in, IEA; ISS; IBA
- si:dkeyp-118h3.6 (si:dkeyp-118h3.6): involved in, IBA
